# neurotransmitter receptor transport, postsynaptic endosome to lysosome

Organism: Homo sapiens
Source: SynGO expert annotations, shown on human orthologs

Genes annotated directly (2):
- AP3D1 (adaptor related protein complex 3 subunit delta 1): (Intact tissue, Cultured neurons, RNAi / shRNA, Wide-field fluorescence, Western blot) PMID 24217640
- RAB7A (RAB7A, member RAS oncogene family): (Cultured neurons, Over-expression, Confocal) PMID 24217640

Identifier: GO:0098943
Parent terms: under neurotransmitter receptor transport
